regulation of type II interferon-mediated signaling pathway
Mus musculus, Gene Ontology annotations

Any process that modulates the rate, frequency or extent of an interferon-gamma-mediated signaling pathway.

Identifier: GO:0060334
Synonyms: regulation of immune interferon signaling pathway; regulation of interferon-gamma-mediated signaling pathway; regulation of interferon-gamma-mediated signalling pathway
Parent terms: is a regulation of cytokine-mediated signaling pathway; is a regulation of response to type II interferon
Regulates: regulates type II interferon-mediated signaling pathway
Child terms with annotated genes: positive regulation of type II interferon-mediated signaling pathway (8); negative regulation of type II interferon-mediated signaling pathway (6)
Aspect: biological process
Evidence codes: IBA biological aspect of ancestor; IEA electronic annotation; ISO sequence orthology

Genes annotated directly (2):
- Cdc37 (cell division cycle 37): acts upstream of or within, ISO PMID:16280321 | involved in, IBA
- Parp9 (poly (ADP-ribose) polymerase family, member 9): involved in, IEA

Further genes annotated to more specific terms (13):
Arg1, Dnaja3, Hpx, Igtp, Irgm1, Irgm2, Med1, Nlrc5, Otop1, Parp14, Pparg, Ptpn2, Txk
